Organism: Mus musculus
Source: miEAA, GO Annotations indirect mature

microRNAs (125):
- mmu-miR-466a-3p
- mmu-miR-5104
- mmu-miR-150-5p
- mmu-miR-127-3p
- mmu-miR-466a-5p
- mmu-miR-669f-3p
- mmu-miR-34b-5p
- mmu-miR-1897-5p
- mmu-miR-101a-3p
- mmu-miR-434-5p
- mmu-miR-466h-5p
- mmu-miR-149-5p
- mmu-miR-1971
- mmu-miR-148a-3p
- mmu-miR-466o-3p
- mmu-miR-1892
- mmu-miR-7a-5p
- mmu-miR-30a-5p
- mmu-miR-362-5p
- mmu-miR-466p-5p
- mmu-miR-23b-3p
- mmu-miR-19b-3p
- mmu-miR-9-5p
- mmu-miR-107-3p
- mmu-miR-1187
- mmu-miR-3071-5p
- mmu-miR-466j
- mmu-miR-340-5p
- mmu-miR-466m-5p
- mmu-miR-466e-5p
- mmu-miR-1192
- mmu-miR-410-3p
- mmu-miR-199a-5p
- mmu-miR-669j
- mmu-miR-146a-5p
- mmu-miR-703
- mmu-miR-495-3p
- mmu-miR-3110-5p
- mmu-miR-377-3p
- mmu-miR-669l-5p
- mmu-let-7b-5p
- mmu-miR-2136
- mmu-miR-5120
- mmu-miR-342-3p
- mmu-miR-669f-5p
- mmu-miR-144-3p
- mmu-miR-145b
- mmu-miR-1981-5p
- mmu-miR-141-3p
- mmu-miR-3085-3p
- mmu-miR-466d-5p
- mmu-miR-186-5p
- mmu-miR-741-3p
- mmu-miR-129-1-3p
- mmu-miR-466i-3p
- mmu-miR-129-5p
- mmu-miR-5125
- mmu-miR-101b-3p
- mmu-miR-155-5p
- mmu-miR-210-3p
- mmu-miR-875-3p
- mmu-miR-669p-5p
- mmu-miR-3094-5p
- mmu-miR-30e-5p
- mmu-miR-466f-3p
- mmu-miR-466e-3p
- mmu-miR-466k
- mmu-miR-129-2-3p
- mmu-miR-24-3p
- mmu-miR-425-5p
- mmu-miR-362-3p
- mmu-miR-301b-3p
- mmu-miR-20b-5p
- mmu-miR-200b-3p
- mmu-miR-329-3p
- mmu-miR-26a-5p
- mmu-miR-615-5p
- mmu-miR-200a-3p
- mmu-miR-344d-3p
- mmu-miR-669a-5p
- mmu-miR-669m-3p
- mmu-miR-431-5p
- mmu-miR-467f
- mmu-miR-434-3p
- mmu-miR-433-3p
- mmu-miR-758-3p
- mmu-miR-350-3p
- mmu-miR-3064-5p
- mmu-miR-690
- mmu-miR-1896
- mmu-miR-433-5p
- mmu-miR-448-3p
- mmu-miR-511-3p
- mmu-miR-466i-5p
- mmu-miR-181a-5p
- mmu-miR-466n-5p
- mmu-miR-344e-3p
- mmu-miR-466m-3p
- mmu-miR-188-5p
- mmu-miR-221-3p
- mmu-miR-3083-5p
- mmu-miR-136-5p
- mmu-miR-466n-3p
- mmu-miR-5127
- mmu-miR-124-3p
- mmu-miR-5101
- mmu-miR-3473b
- mmu-miR-1942
- mmu-miR-466d-3p
- mmu-miR-3088-3p
- mmu-miR-764-5p
- mmu-miR-1198-5p
- mmu-miR-106a-5p
- mmu-miR-218-5p
- mmu-miR-122-5p
- mmu-miR-297b-3p
- mmu-miR-30c-5p
- mmu-miR-466l-5p
- mmu-miR-669m-5p
- mmu-miR-467g
- mmu-miR-31-5p
- mmu-miR-3065-5p
- mmu-miR-669i
- mmu-miR-125b-5p
- mmu-miR-17-3p

microRNA set: embryonic placenta development (GO:0001892)
